Gene set: Hedgehog 'on' state
Species: Homo sapiens
Database: Harmonizome dataset Reactome Pathways 2024
Link: https://reactome.org/PathwayBrowser/#/R-HSA-5632684
Set type: pathway
Association: protein-pathway associations from curated pathways
Measurement: association by literature curation

Genes (73):
ADRM1, ARRB1, ARRB2, BOC, CDC73, CDON, CSNK1A1, CUL3, DHH, DRC4, DZIP1, EFCAB7, EVC, EVC2, GAS1, GLI1, GLI2, GLI3, GPR161, GRK2, HHIP, IHH, IQCE, ITCH, KIF3A,
KIF7, NUMB, PSMA1, PSMA2, PSMA3, PSMA4, PSMA5, PSMA6, PSMA7, PSMB1, PSMB2, PSMB3, PSMB4, PSMB5, PSMB6, PSMB7, PSMC1, PSMC2, PSMC3, PSMC4, PSMC5, PSMC6, PSMD1, PSMD11, PSMD12,
PSMD13, PSMD14, PSMD2, PSMD3, PSMD6, PSMD7, PSMD8, PTCH1, PTCH2, RBX1, RPS27A, SEM1, SHH, SMO, SMURF1, SMURF2, SPOP, SPOPL, SUFU, UBA52, UBB, UBC, ULK3
